UGT2B15 (Homo sapiens): relations recorded in curated interaction databases

UGT2B15 interacts with GBA1 (BioGRID) [PMID 34644545]; HNF1A (BIND) [PMID 14988562]; HNF4A (BIND) [PMID 14988562]; ONECUT1 (BIND) [PMID 14988562]; TP53 (BioGRID) [PMID 32807901]; UGT2A1 (BioGRID) [PMID 33961781]; UGT2A2 (BioGRID) [PMID 33961781]; UGT2A3 (IntAct/BioGRID) [PMID 28514442, 33961781]; UGT2B7 (IntAct) [PMID 24366439].